# trichome

Organism: Drosophila melanogaster
Source: Alliance of Genome Resources curated wild-type expression

Non-innervated projection of the cuticle around an actin-rich cellular process of an underlying epidermal cell.

Genes expressed here (8):
- cyr (cypher): (embryonic stage 15, RNA in situ) PMID:20152178
- dyl (dusky-like): (embryonic stage 15, RNA in situ) PMID:20152178
- l(3)E8-3-54 (lethal (3) E8-3-54): (embryonic stage 15, in situ reporter) PMID:28305845; (embryonic stage 16, in situ reporter) PMID:28305845; 1 more
- m (miniature): (embryonic stage 15, immunohistochemistry) PMID:20647469; (embryonic stage 15, RNA in situ) PMID:20152178
- mey (morpheyus): (embryonic stage 15, RNA in situ) PMID:20152178
- neo (neyo): (embryonic stage 15, RNA in situ) PMID:20152178
- tyn (trynity): (embryonic stage 15, RNA in situ) PMID:20152178
- zye (zye): (embryonic stage 16, RNA in situ) PMID:20152178

Further genes annotated to more specific terms (4):
- Delta (delta)
- dsx-c73A (doublesex cognate 73A)
- mwh (multiple wing hairs)
- ovo (ovo)

Identifier: FBbt:00004979
Parent terms: is a cuticular specialization
Child terms with annotated genes: wing hair (2); larval dorsal hair (3)
